# histone deacetylation

Organism: Homo sapiens
Source: Harmonizome dataset GO Biological Process Annotations 2015
Set type: biological process

The modification of histones by removal of acetyl groups. (Gene Ontology, GO_0016575)

Genes (40):
ATXN3L, BAZ2A, BRMS1, BRMS1L, ELK4, HDAC1, HDAC10, HDAC11, HDAC2, HDAC3, HDAC4, HDAC5, HDAC6, HDAC7, HDAC8, HDAC9, HOPX, MORF4L1, MTA2, NACC2, PER1, PER2, PHB1, PRDM5, RCOR1,
REST, SALL1, SFPQ, SIN3A, SIN3B, SIRT1, SIRT2, SIRT3, SIRT6, SIRT7, SMARCAD1, SUDS3, TBL1X, TBL1XR1, TBL1Y

Link: http://amigo.geneontology.org/amigo/term/GO:0016575
